# Lethal congenital contracture syndrome type 3

Organism: Homo sapiens
Source: Orphanet rare diseases and associated genes

Lethal congenital contracture syndrome type 3 is a rare arthrogryposis syndrome characterized by clinical features identical to Lethal congenital contracture syndrome type 2 (i.e. multiple congenital contactures (typically extended elbows and flexed knees), micrognathia, anterior horn cells degeneration, skeletal muscle atrophy (mainly in the lower limbs), in the absence of hydrops, pterygia or bone fractures), but without bladder enlargement.

Associated genes (2):
- MYBPC1 (myosin binding protein C1): disease-causing germline mutation(s), PMID:22610851
- PIP5K1C (phosphatidylinositol-4-phosphate 5-kinase type 1 gamma): disease-causing germline mutation(s), PMID:17701898

Identifier: ORPHA:137783
Parent terms: is a Multiple congenital anomalies/dysmorphic syndrome without intellectual disability; is a Lethal congenital contracture syndrome; is a Genetic multiple congenital anomalies/dysmorphic syndrome without intellectual disability
